Organism: Homo sapiens
Source: Rat Genome Database disease ontology annotations
Evidence codes: IEP expression pattern

Genes annotated directly (1):
- GSN (gelsolin): severity, IEP PMID:23142649

Disease: Basal Ganglia Hemorrhage
Bleeding within the subcortical regions of cerebral hemispheres (BASAL GANGLIA). It is often associated with HYPERTENSION or ARTERIOVENOUS MALFORMATIONS. Clinical manifestations may include HEADACHE; DYSKINESIAS; and HEMIPARESIS.
Identifier: DOID:9002599
Synonyms: Basal Ganglionic Hemorrhage; Hematoma, Basal Ganglia
Parent terms: is a basal ganglia cerebrovascular disease; is a Cerebral Hemorrhage
